Organism: Mus musculus
Source: Alliance of Genome Resources disease annotations
Evidence codes: IEA electronic annotation

Associated genes (1):
- Daw1 (dynein assembly factor with WDR repeat domains 1): implicated via orthology, IEA based on DAW1 (Hsa)

Disease: primary ciliary dyskinesia 52
A primary ciliary dyskinesia characterized by laterality defects and mild respiratory symptoms due to subtle ciliary beating defects that has material basis in homozygous or compound heterozygous mutation in the DAW1 gene on chromosome 2q36.
Identifier: DOID:0070765
Synonyms: CILD52; DAW1-related disorder; primary ciliary dyskinesia 52, with or without situs invertus
Parent terms: is a autosomal recessive disease; is a primary ciliary dyskinesia
